# LC1F

Organism: Homo sapiens
Source: Harmonizome dataset CCLE Cell Line Gene CNV Profiles
Set type: cell line
Association: gene-cell line associations by copy number variation of gene across cell lines
Measurement: copy number variation by microarray

A immortal human cell line cell that has the characteristics: Lung Cancer-1/squamous, floating variant, the same patient as RCB0455 LC-1/sq. (Cell Line Ontology, CLO_0050026)

High copy number (735):
BRINP3 ITSN1 CYP4F12 SBF2 LINC00707 PRKCB MIR4429 ATF6 E2F6 LINC00570 ROCK2 SERPINI2 ZBBX SLC25A51P1 LRRC77P GOLIM4 PDCD10 SERPINI1 FBXW8 SYT2 MIR3125 ZNF883 MIR548A2 LGSN STON2
MIR551B SPMAP2 WDR49 MIR4262 NTSR2 GREB1 TRIB2 LRATD1 TMEM178B DLGAP2 SPATA6 LOC100506474 PHF3 PTP4A1 ADGRB3 EGFEM1P GPR160 LOC100128164 SAMD7 SEC62 LRRIQ4 MSRA LRRC34 PHC3 LPIN1
LOC100288637 RBFOX1 EPB41L4A-AS2 SNORA13 EPB41L4A-AS1 FBN2 SNCAIP-AS3 PHAX SPMIP10 PPIC PRDM6 LOC100505841 SNCAIP SNX24 REEP5 SRP19 PRRC1 CTXN3 LRRC31 DCP2 MEGF10 NREP-AS1 DTWD2 HSD17B4 FAM170A
ZNF474 TNFAIP8 SRFBP1 PRR16 FTMT ARL14EPL GRAMD2B EPB41L4A ALDH7A1 CEP120 CSNK1G3 C5orf63 MARCHF3 LMNB1 SNX2 CDO1 ATG12 SEMA6A ACTRT3 MYNN TERC DMXL1 LOX LVRN SLC12A2-DT
APC SLC12A2 NREP STARD4-AS1 MIR4797 DLG1-AS1 PAK2 CEP19 SENP5 PIGX MELTF-AS1 ZNF608 LINC00992 KHDRBS2 MELTF AP3S1 BDH1 PCYT1A LINC00885 TM4SF19 TM4SF19-DYNLT2B DYNLT2B MCC SLC51A ZDHHC19
CARHSP1 UBXN7 RNF168 SMCO1 NCBP2 WDR53 NCBP2AS2 NRROS PIGZ FYTTD1 HAPSTR1 GRIN2A NBAS TMEM186 PMM2 SNHG4 SNORA74A ETF1 SNORD63 HSPA9 RPL35A TRIM52 BMP3 PRKG2 LRCH3
MIR922 DDX1 ABAT RUBCN LRRTM2 LINC01088 LMLN FGF5 TMEM114 METTL22 IK CD14 MIR3655 NDUFA2 DND1 WDR55 TMCO6 UBE2D2 VTRNA1-1 VTRNA1-3 VTRNA1-2 HARS1 ZMAT2 HARS2 TNK2
PAIP2 MATR3 ECSCR STING1 SIL1 FCGR1BP H2BP1 ATF7IP2 CTNNA1 DRC9 CXXC5 ANKRD18DP PRDM8 NAA11 GK2 IGIP LSG1 FAM43A LINC00989 DNAJC18 SLC23A1 PROB1 SPATA24 MZB1 APBB3
SLC35A4 USP7 XXYLT1 RUMY2 PCAT4 PAQR3 TBX15 WARS2 ANXA3 EMBP1 EIF4EBP3 SRA1 LINC01094 ATP13A3 GP5 ATP13A3-DT LINC00887 CPN2 LRRC15 HES1 MGC2889 PLAAT1 ATP13A5 PURA LOC100507391
ECT2 SPATA16 NCEH1 COMMD10 ANKHD1 ANKHD1-EIF4EBP3 FLJ16171 STBD1 MIR4450 PSD2 PCDHB3 PCDHB2 PCDHB1 TMEM44-AS1 TMEM44 SLC4A9 LOC647323 DPPA2P3 PCDHB12 PCDHB13 PCDHB11 TMEM212 GHSR TNFSF10 LINC00622
ADAM30 CFAP299 BMP2K MIR4634 MSX2 PCDHB18P PCDHB14 PCDHB15 PCDHB19P ARMC5 ZNF843 COX6A2 ITGAD SLC5A2 TGFB1I1 ZNF267 FRAS1 DRD1 HAO2 HSD3B2 HSD3B1 SFXN1 CYSTM1 PFDN1 HRH2
PLD1 PCDHB7 PCDHB4 PCDHB16 PCDHB5 PCDHB8 PCDHAC2 PCDHA12 PCDHAC1 PCDHA13 ANTXR2 RPTOR HBEGF NRG2 ZNF697 ACAP2 CPLX2 ART3 NUP54 SOWAHB NBPF7P REG4 HMGCS2 CCNI NOTCH2
SEPTIN11 OPA1-AS1 TAF7 SLC25A2 ALDH1B1 IGFBPL1 MRPL1 PCDHGB8P AHSP YBX3P1 ITGAX ITGAM PCDHGC3 PCDHGC4 PCDHGC5 RUSF1 TMEM215 PCDHGA11 PCDHGA12 PCDHGA2 PCDHGA3 PCDHGA8 PCDHGA1 PCDHGA6 PCDHGB3
PCDHGA9 PCDHGB1 PCDHGB7 PCDHGB4 PCDHGB5 PCDHGA10 PCDHGA5 PCDHGA4 PCDHGA7 PCDHGB6 PCDHGB2 BCKDK PYDC1 PRSS36 KAT8 PRSS8 PYCARD FUS TRIM72 SCARB2 FAM47E-STBD1 FAM47E KRABD5 CLUHP3 RPL22L1
EIF5A2 ANKRD18A FAM201A PCDHB17P PCDHB6 THAP6 RCHY1 PCDHB9 PCDHB10 HSD3BP4 PLEKHH3 TUBG2 CCR10 FGF12 CCDC158 TUBG1 CXCL13 FBXO45 HNRNPAB PHYKPL GMCL2 LOC729080 PCDH12 GSG1L OPA1
CXCL10 CXCL11 CCNG2 RAMP2 RAMP2-AS1 CNTD1 COA3 WNK4 VPS25 LOC100505658 ZNF354A USO1 GNPDA1 G3BP2 FAM95C RNF14 FCHSD1 ARAP3 RELL2 HDAC3 DIAPH1 CLK4 CNOT6L PDZK1 RASGEF1B
SHROOM3 TOMM5 PRSS53 ZNF646 ZNF668 VKORC1 MIR569 CDKL2 ODAPH ARHGAP26-AS1 PIK3R3 KIAA1191 ARL10 CLTB HIGD2A NOP16 CNTNAP1 COASY MLX PSMC3IP CXCL9 LOC100862671 LOC441025 DELE1 NBR2
PARM1 PCDH1 AACSP1 ZFP2 HMHB1 ZNF454 GRM6 ZNF879 ZNF354C CXCL2 SLC7A5P1 EXOSC3 QPRT SPN FRMPD1 CD160 LOC202181 SHB GPHRA SLC2A2 ARHGAP26 TNIK STX4 DCAF10 RNF44
FAF2 KCTD16 RETREG3 EPGN SLC25A51 SDAD1 MIR5197 NR3C1 VAT1 RND2 PTGES3L RPL27 RUNDC1 IFI35 SIMC1 BTC NAAA SPRY4 XPO6 NHP2 RMND5B CLN3 APOBR IL27 NUPR1
SGF29 SULT1A2 NDFIP1 ZBTB5 PROP1 PHGDH FNDC3B BECN1 PPEF2 LINC00671 PTGES3L-AARSD1 AARSD1 AOC3 AOC4P G6PC1 AOC2 PSME3 EZH1 C16orf54 TRMT10B ZG16 PRRT2 KIF22 MAZ FBXL19-AS1
CTF1 BCL7C MIR762 MIR4519 LOC613037 CORO1A ATP13A4 SLC7A14 LOC730183 DLG1 GRHPR EBLN3P TLCD3B ALDOA FIMP1 TAOK2 HIRIP3 DOC2A TMEM219 INO80E HSD3B7 STX1B ORAI3 UBTF SETD1A
FBXL19 TFRC CDHR2 SNCB MIR4281 EIF4E1B ZNF629 CFAP119 RNF40 PHKG2 TSPAN17 TAF1L N4BP3 ZNF354B SBK1 MIR4476 RRN3P2 SLC4A1 MIR4517 NFATC2IP DDAH1 FGFR4 PF4V1 CXCL1 B4GALT7
PCDHA11 ZNF346 HK3 AREG RASGEF1C MAML1 CDIPTOSP MVP CDIPT PAGR1 SEZ6L2 ASPHD1 TMUB2 ATXN7L3 LOC100507387 HROB ASB16-AS1 ASB16 PRELID1 MXD3 RAB24 MAPK9 CLDN11 LOC643201 FBRS
NSD1 ZCCHC7 SULT1A1 SNORA30 SRCAP YPEL3 SLC25A39 TBX6 PPP4C KCTD13 MAPK3 GDPD3 GPRIN1 CXCL3 RUFY1 PPBPP2 MYCN MYCNOS CANX PF4 PPBP CXCL5 LOC728554 MIR4721 TUFM
CD19 RABEP2 PFN3 PRR7-AS1 SLC34A1 F12 PRR7 GRK6 SKIL RGS14 LMAN2 SPNS1 LAT EREG CXCL6 CXCL8 HNRNPH1 UIMC1 MIR1229 MGAT4B LTC4S SQSTM1 TBC1D9B PRKCI SMG1P5
MRNIP MIR340 UNC5A RNF130 ITGA2B COL23A1 GRN FAM171A2 GPATCH8 FBXO10 RUNDC3A LOC728040 SCGB3A1 FAM153B AFM ZNF711 G6PC3 NAGS TMEM101 POLR1E LSM12 DBN1 DDX41 PDLIM7 TMED9
DOK3 FAM193B FAM153CP FLT4 ATXN2L LINC00273 CNTNAP3 CD2BP2 ZNF764 ZNF689 ZNF688 ZNF785 MIR4540 RNF115 HDAC5 HEIH LINC00847 ZFP62 GFPT2 CNOT6 CD300LG FAM215A POF1B PPY MGAT1
PYY CCDC200 TMEM106A MIR2117 MIR4475 OR2Y1 LOC220729 MB21D2 AQP3 RASSF6 MTHFD2L FZD2 GJC1 HIGD1B ADAMTS2 DBF4B NOL6 DCTPP1 SEPHS2 NBR1 PYDC2 GMNC SH2B1 ATP2A1 LOC100289092
TBC1D10B GFAP DNAAF19 C1QL1 KIF18B DCAKD ZNF747 ZNF768 ADAM11 EFTUD2 UTS2B SEPTIN1 MYL11 ZNF771 NLGN1 HEXIM1 HEXIM2 CCDC43 MPP2 SUGT1P1 MIR4518 ARL4D KCNF1 ETV4 DHX8
MELK BTNL9 SLC66A3 FLJ33534 CIMIP5 ANKRD18B OSTN ITGAL MEIOC CCDC50

Low copy number (50):
NR6A1, MIR664B, DKC1, SHROOM4, ALOX15B, SNORA36A, CHD5, ELL2, DIS3L2, HESX1, IL17RD, BACH1, LOC644145, SPATA12, ARHGEF3, SLC8A3, EPAS1, DOCK8-AS1, DMRT2, DMRT3, DMRT1, GPC6, LRP1B, DOCK8, FAM157A,
ELAVL2, KANK1, NBPF4, MICU3, AGMO, MGAM, FOXD4, USP30-AS1, GPER1, GIT2, ALKBH2, USP30, ANAPC7, ARPC3, RAD9B, ATP2A2, VPS29, FAM216A, GPN3, IFT81, ANKRD13A, C12orf76, MIR4497, FAM222A, FAM222A-AS1
